# negative regulation of microglial cell mediated cytotoxicity

Organism: Rattus norvegicus
Source: Gene Ontology annotations
Aspect: biological process
Evidence codes: ISO sequence orthology; ISS sequence or structural similarity

Any process that stops, prevents or reduces the frequency, rate or extent of microglial cell mediated cytotoxicity.

Genes annotated directly (1):
- Cx3cr1 (C-X3-C motif chemokine receptor 1): involved in, ISS; ISO

Identifier: GO:1904150
Synonyms: down regulation of microglial cell mediated cytotoxicity; down-regulation of microglial cell mediated cytotoxicity; downregulation of microglial cell mediated cytotoxicity
Parent terms: is a negative regulation of leukocyte mediated cytotoxicity; is a negative regulation of myeloid leukocyte mediated immunity; is a regulation of microglial cell mediated cytotoxicity
Regulates: negatively regulates microglial cell mediated cytotoxicity
